Organism: Xenopus laevis
Source: Alliance of Genome Resources disease annotations
Evidence codes: IEA electronic annotation

Associated genes (2):
- znfx1.2.L (zinc finger, NFX1-type containing 1, gene 2 L homeolog): implicated via orthology, IEA based on ZNFX1 (Hsa)
- znfx1.L (zinc finger NFX1-type containing 1 L homeolog): implicated via orthology, IEA based on ZNFX1 (Hsa)

Disease: immunodeficiency 91
A primary immunodeficiency disease that is characterized by both immunodeficiency and recurrent infections, often to viruses or mycobacteria, as well as by hyperinflammation with systemic involvement and that has material basis in homozygous or compound heterozygous mutation in the ZNFX1 gene on chromosome 20q13.
Identifier: DOID:0061061
Synonyms: IMD91; immunodeficiency 91 and hyperinflammation
Parent terms: is a autosomal recessive disease; is a primary immunodeficiency disease
